Cholelithiasis
Homo sapiens, Enrichr library GeDiPNet 2023

Set type: genes associated with a disease
Resource: http://gedipnet.bicnirrh.res.in/

Genes (81):
ABCB11, ABCB4, ABCG8, ACVRL1, AIRE, ALDOA, ANK1, ARVCF, ASPG, BAZ1B, BAZ2B, BLVRA, BPGM, CA10, CLIP2, COMT, CYP27A1, DACH1, DELEC1, DMPK, ELN, ENG, EPB41, EPB42, FECH,
FRMD4A, GCGR, GDF2, GNA14, GNE, GP1BB, GPR35, GTF2I, GTF2IRD1, GUSBP11, GYPC, HBB, HIRA, HK1, HMCN1, JMJD1C, L3MBTL4, LIMK1, MIR3667HG, MIR646HG, MST1, MYO10, MYPN, PEX19, PFKM,
PKLR, RFC2, RREB1, SEC23B, SEC24C, SGCZ, SH2D4B, SLC4A1, SMAD4, SMPD1, SPTA1, SPTB, STX12, TANC1, TBL2, TBX1, TCF4, TMEM114, TNC, TPI1, UFD1, UGT1A10, UGT1A3, UGT1A4, UGT1A5,
UGT1A6, UGT1A7, UGT1A8, UGT1A9, UROS, ZNF28
